Organism: Homo sapiens
Source: Enrichr library PFOCR Pathways 2023
Set type: genes read from a pathway figure of a published paper
Resource: https://pfocr.wikipathways.org/

Genes (9):
- SMAD4 (SMAD family member 4)
- CDH1 (cadherin 1)
- STAT3 (signal transducer and activator of transcription 3)
- MYC (MYC proto-oncogene, bHLH transcription factor)
- SMAD2 (SMAD family member 2)
- HEY1 (hes related family bHLH transcription factor with YRPW motif 1)
- NOTCH2 (notch receptor 2)
- SNAI1 (snail family transcriptional repressor 1)
- CDH2 (cadherin 2)

Gene list: PMC7712612 F3
Study: PMC7712612
